# positive regulation of interleukin-6 production

Organism: Gallus gallus
Source: Gene Ontology annotations
Aspect: biological process
Evidence codes: IBA biological aspect of ancestor; IEA electronic annotation; ISS sequence or structural similarity

Any process that activates or increases the frequency, rate, or extent of interleukin-6 production.

Genes annotated directly (3):
- NOS2 (nitric oxide synthase 2): involved in, IEA; ISS
- LEP (leptin): involved in, ISS
- HSPD1 (heat shock protein family D (Hsp60) member 1): involved in, IBA; IEA

Genes annotated directly: involved in, IEA (28):
A0A8V0XI19, AKIRIN2, APP, ARHGEF2, ARID5A, C1orf106, C1QTNF4, CARD9, CD74, CYBA, EREG, HYAL2, IFIH1, IL17RA, IL17RC, IL1RAP, IL6R, INFG, ISL1, LAPTM5, MAPK13, SELENOK, SETD4, TIRAP, TLR3,
TLR4, TRPV4, TWIST1

Identifier: GO:0032755
Synonyms: positive regulation of IL-6 production; up regulation of interleukin-6 production; up-regulation of interleukin-6 production; upregulation of interleukin-6 production
Parent terms: is a positive regulation of cytokine production; is a regulation of interleukin-6 production
Regulates: positively regulates interleukin-6 production
